Organism: Homo sapiens
Source: Harmonizome dataset GO Biological Process Annotations 2025
Set type: biological process
Association: gene-biological process associations from curated gene annotations
Measurement: association by literature curation

Genes (11):
- NCMAP (non-compact myelin associated protein)
- PLLP (plasmolipin)
- EPB41L3 (erythrocyte membrane protein band 4.1 like 3)
- DICER1 (dicer 1, ribonuclease III)
- CNTNAP1 (contactin associated protein 1)
- ABCA2 (ATP binding cassette subfamily A member 2)
- GPC1 (glypican 1)
- PXMP2 (peroxisomal membrane protein 2)
- CD9 (CD9 molecule)
- TENM4 (teneurin transmembrane protein 4)
- TPPP (tubulin polymerization promoting protein)

Gene list: myelin assembly
The process in which the wraps of cell membrane that constitute myelin are laid down around an axon in the central or peripheral nervous system. (Gene Ontology, GO_0032288)
Link: http://amigo.geneontology.org/amigo/term/GO:0032288
